Pepper mottle virus (California isolate): curated Gene Ontology annotations
Source: UniProt-GOA
Evidence codes: IPI physical interaction; ISS sequence or structural similarity

protein binding (molecular function, GO:0005515)
- Q01500 (Genome polyprotein): enables, IPI with UniProtKB:Q4VQY3 PMID:22242134

host cell cytoplasm (cellular component, GO:0030430)
- Q01500: located in, ISS

host cell cytoplasmic vesicle (cellular component, GO:0044161)
- Q01500: located in, ISS

host cell nucleus (cellular component, GO:0042025)
- Q01500: located in, ISS
